Disease: Kleefstra syndrome
Species: Homo sapiens
Database: GenCC gene-disease validity submissions
Identifier: MONDO:0012455

Genes (1):
- EHMT1 (euchromatic histone lysine methyltransferase 1): definitive (autosomal dominant, ClinGen) PMID:22670141 PMID:23175442
